# Exc L6 Fezf2 Prokr2 (id:233)

Organism: Homo sapiens
Source: Enrichr library HuBMAP ASCT plus B augmented w RNAseq Coexpression
Set type: marker genes of a cell type
Resource: https://hubmapconsortium.github.io/ccf-asct-reporter/

Genes (101):
- ABCA12 (ATP binding cassette subfamily A member 12)
- ADCY6 (adenylate cyclase 6)
- ADGRF4 (adhesion G protein-coupled receptor F4)
- AGR2 (anterior gradient 2, protein disulphide isomerase family member)
- ALDH3B2 (aldehyde dehydrogenase 3 family member B2)
- ANO1 (anoctamin 1)
- ARHGEF16 (Rho guanine nucleotide exchange factor 16)
- BDKRB2 (bradykinin receptor B2)
- BTC (betacellulin)
- CDS1 (CDP-diacylglycerol synthase 1)
- CGN (cingulin)
- CKMT1A (creatine kinase, mitochondrial 1A)
- CKMT1B (creatine kinase, mitochondrial 1B)
- CLCA2 (chloride channel accessory 2)
- CLDN12 (claudin 12)
- CLDN4 (claudin 4)
- CTNND1 (catenin delta 1)
- DAB2IP (DAB2 interacting protein)
- DDR1 (discoidin domain receptor tyrosine kinase 1)
- DLG5 (discs large MAGUK scaffold protein 5)
- DNAH5 (dynein axonemal heavy chain 5)
- DSP (desmoplakin)
- DSTN (destrin, actin depolymerizing factor)
- EFNB2 (ephrin B2)
- EGFR (epidermal growth factor receptor)
- EHF (ETS homologous factor)
- ENAH (ENAH actin regulator)
- EPB41L4B (erythrocyte membrane protein band 4.1 like 4B)
- EPCAM (epithelial cell adhesion molecule)
- EPHB3 (EPH receptor B3)
- EPN3 (epsin 3)
- ERBB2 (erb-b2 receptor tyrosine kinase 2)
- ERBB3 (erb-b2 receptor tyrosine kinase 3)
- ESRP1 (epithelial splicing regulatory protein 1)
- FAT1 (FAT atypical cadherin 1)
- FLRT3 (fibronectin leucine rich transmembrane protein 3)
- FOXA1 (forkhead box A1)
- FXYD3 (FXYD domain containing ion transport regulator 3)
- GAREM1 (GRB2 associated regulator of MAPK1 subtype 1)
- GNG12 (G protein subunit gamma 12)
- GPR39 (G protein-coupled receptor 39)
- GRHL2 (grainyhead like transcription factor 2)
- GRHL3 (grainyhead like transcription factor 3)
- IGSF3 (immunoglobulin superfamily member 3)
- IGSF9 (immunoglobulin superfamily member 9)
- IL20RA (interleukin 20 receptor subunit alpha)
- IRF6 (interferon regulatory factor 6)
- ITGB6 (integrin subunit beta 6)
- KIAA1217 (KIAA1217)
- KRT19 (keratin 19)
- LAMA3 (laminin subunit alpha 3)
- LOC105371310 (uncharacterized LOC105371310)
- LRIG3 (leucine rich repeats and immunoglobulin like domains 3)
- LRP11 (LDL receptor related protein 11)
- LURAP1L (leucine rich adaptor protein 1 like)
- MAL2 (mal, T cell differentiation protein 2)
- MLPH (melanophilin)
- MYO1B (myosin IB)
- MYO5B (myosin VB)
- MYO6 (myosin VI)
- NCKAP1 (NCK associated protein 1)
- NHSL3 (NHS like 3)
- OVOL2 (ovo like zinc finger 2)
- PCDH7 (protocadherin 7)
- PERP (p53 apoptosis effector related to PMP22)
- PKP1 (plakophilin 1)
- PKP3 (plakophilin 3)
- PLCB4 (phospholipase C beta 4)
- PTPN21 (protein tyrosine phosphatase non-receptor type 21)
- PTPRF (protein tyrosine phosphatase receptor type F)
- RAB25 (RAB25, member RAS oncogene family)
- RBBP8NL (RBBP8 N-terminal like)
- RIPK4 (receptor interacting serine/threonine kinase 4)
- RND3 (Rho family GTPase 3)
- S100A14 (S100 calcium binding protein A14)
- SACK1B (scaffolding CK1 anchoring protein B)
- SDC1 (syndecan 1)
- SEMA3F (semaphorin 3F)
- SERPINB5 (serpin family B member 5)
- SERTAD4 (SERTA domain containing 4)
- SHROOM2 (shroom family member 2)
- SHROOM3 (shroom family member 3)
- SLC44A3 (solute carrier family 44 member 3)
- SLITRK6 (SLIT and NTRK like family member 6)
- SNX7 (sorting nexin 7)
- SOWAHB (sosondowah ankyrin repeat domain family member B)
- SOX9 (SRY-box transcription factor 9)
- SPDEF (SAM pointed domain containing ETS transcription factor)
- SPINK5 (serine peptidase inhibitor Kazal type 5)
- SYTL5 (synaptotagmin like 5)
- TANC1 (tetratricopeptide repeat, ankyrin repeat and coiled-coil containing 1)
- TEAD1 (TEA domain transcription factor 1)
- TEAD3 (TEA domain transcription factor 3)
- TMEM125 (transmembrane protein 125)
- TMEM54 (transmembrane protein 54)
- TOM1L1 (target of myb1 like 1 membrane trafficking protein)
- TRIM29 (tripartite motif containing 29)
- TSPAN1 (tetraspanin 1)
- TSPAN6 (tetraspanin 6)
- TUSC3 (tumor suppressor candidate 3)
- YAP1 (Yes1 associated transcriptional regulator)
